Organism: Homo sapiens
Source: miEAA, miRTarBase mature

microRNAs (1):
hsa-miR-1301-3p

microRNA set: CFAP36
